# ZNF223

Organism: Homo sapiens
Source: miEAA, NPInter mature

microRNAs (26):
- hsa-miR-1184
- hsa-miR-1253
- hsa-miR-1305
- hsa-miR-136-3p
- hsa-miR-144-3p
- hsa-miR-148a-3p
- hsa-miR-148b-3p
- hsa-miR-182-3p
- hsa-miR-26b-3p
- hsa-miR-3065-3p
- hsa-miR-3125
- hsa-miR-3185
- hsa-miR-342-3p
- hsa-miR-421
- hsa-miR-505-3p
- hsa-miR-513c-5p
- hsa-miR-514b-3p
- hsa-miR-518c-3p
- hsa-miR-544a
- hsa-miR-548g-3p
- hsa-miR-548k
- hsa-miR-548n
- hsa-miR-590-3p
- hsa-miR-613
- hsa-miR-875-3p
- hsa-miR-936
